# Ganglioside GQ1c (d18:0/22:0)

Organism: Homo sapiens
Source: Harmonizome dataset HMDB Metabolites of Enzymes
Set type: metabolite
Association: protein-metabolite associations by manual literature curation
Measurement: association by literature curation

Genes (39):
- B3GALT5 (beta-1,3-galactosyltransferase 5)
- B3GNT5 (UDP-GlcNAc:betaGal beta-1,3-N-acetylglucosaminyltransferase 5)
- CD1A (CD1a molecule)
- CD1B (CD1b molecule)
- CD1C (CD1c molecule)
- CD1D (CD1d molecule)
- CD1E (CD1e molecule)
- CPTP (ceramide-1-phosphate transfer protein)
- GBA2 (glucosylceramidase beta 2)
- GBGT1 (globoside alpha-1,3-N-acetylgalactosaminyltransferase 1 (FORS blood group))
- GLTP (glycolipid transfer protein)
- GLTPD2 (glycolipid transfer protein domain containing 2)
- GM2A (ganglioside GM2 activator)
- GPAA1 (glycosylphosphatidylinositol anchor attachment 1)
- LBP (lipopolysaccharide binding protein)
- NPC2 (NPC intracellular cholesterol transporter 2)
- PIGA (phosphatidylinositol glycan anchor biosynthesis class A)
- PIGB (phosphatidylinositol glycan anchor biosynthesis class B)
- PIGC (phosphatidylinositol glycan anchor biosynthesis class C)
- PIGF (phosphatidylinositol glycan anchor biosynthesis class F)
- PIGG (phosphatidylinositol glycan anchor biosynthesis class G (EMM blood group))
- PIGH (phosphatidylinositol glycan anchor biosynthesis class H)
- PIGK (phosphatidylinositol glycan anchor biosynthesis class K)
- PIGL (phosphatidylinositol glycan anchor biosynthesis class L)
- PIGM (phosphatidylinositol glycan anchor biosynthesis class M)
- PIGN (phosphatidylinositol glycan anchor biosynthesis class N)
- PIGO (phosphatidylinositol glycan anchor biosynthesis class O)
- PIGP (phosphatidylinositol glycan anchor biosynthesis class P)
- PIGQ (phosphatidylinositol glycan anchor biosynthesis class Q)
- PIGS (phosphatidylinositol glycan anchor biosynthesis class S)
- PIGT (phosphatidylinositol glycan anchor biosynthesis class T)
- PIGU (phosphatidylinositol glycan anchor biosynthesis class U)
- PIGV (phosphatidylinositol glycan anchor biosynthesis class V)
- PIGW (phosphatidylinositol glycan anchor biosynthesis class W)
- PIGX (phosphatidylinositol glycan anchor biosynthesis class X)
- PIGY (phosphatidylinositol glycan anchor biosynthesis class Y)
- PIGZ (phosphatidylinositol glycan anchor biosynthesis class Z (Gwada blood group))
- PLEKHA8 (pleckstrin homology domain containing A8)
- PLEKHA8P1 (pleckstrin homology domain containing A8 pseudogene 1)

Link: http://www.hmdb.ca/metabolites/HMDB11939
